GUCA1B
Homo sapiens, Harmonizome dataset Pathway Commons Protein-Protein Interactions

guanylate cyclase activator 1B (retina). The protein encoded by this gene is a calcium-binding protein that activates photoreceptor guanylate cyclases. This gene may have arisen due to a gene duplication event since there is a highly similar gene clustered with it on chromosome 6. Mutations in this gene can cause a form of retinitis pigmentosa. [provided by RefSeq, Nov 2009] (NCBI Entrez Gene Database, 2979)

Link: http://www.ncbi.nlm.nih.gov/gene/2979
Set type: interacting protein
Association: protein-protein associations from low-throughput or high-throughput protein-protein interaction data
Measurement: association by data aggregation

Genes (4):
GUCY2D, GUCY2F, PRKG1, PRKG2
